Organism: Homo sapiens
Source: DISEASES (Jensen lab), knowledge channel; confidence from 1 to 5

Genes annotated directly (3):
- MAP2K1 (mitogen-activated protein kinase kinase 1): confidence 5, MedlinePlus
- BRAF (B-Raf proto-oncogene, serine/threonine kinase): confidence 5, MedlinePlus
- MAP3K1 (mitogen-activated protein kinase kinase kinase 1): confidence 5, MedlinePlus

Term: ICD10:C96
